Set: KEGG_MEDICUS_REFERENCE_INTEGRIN_ALPHALBETA2_SIGNALING
Species: Homo sapiens
Database: MSigDB 2026.2.Hs, KEGG MEDICUS pathways
Description: Pathway Definition from KEGG: ICAM -> ITGAL+ITGB2 -> (Adaptor,FAK,Src). Integrin alphaLbeta2 signaling. Pathway ID: N01975. Pathway type: Reference. Pathway class: nt06548 Integrin signaling.
Exact source: N01975

Members (24):
ACTN1 ACTN4 FERMT1 FERMT2 FERMT3 FLNA FLNB ICAM1 ICAM2 ICAM3 ICAM4 ITGAL ITGB2 LIMS1 LIMS2 PARVA PARVB PARVG PTK2 PXN SRC TLN1 TLN2 VCL
